epidermis
Mus musculus, TISSUES (Jensen lab), knowledge channel; confidence from 1 to 5

The outer epithelial layer of the external integument of the animal body that is derived from the embryonic epiblast; specifically: the outer nonsensitive and nonvascular layer of the skin of a vertebrate that overlies the dermis.

Identifier: BTO:0000404
Parent terms: part of skin
Child terms with annotated genes: stratum spinosum (5); epidermal cell (13)
Aspect: BrendaTissueOBO

Genes annotated directly: confidence 4, UniProtKB-RC (23):
Dsc3, Alox8, Dsc1, Gba1, Lamp1, Tpp1, Padi3, Dsg1b, Dsg1c, Gltp, Ctsa, Ly6g6c, Psapl1, Plbd1, Krt6a, Ssr2, Ggh, Ecm1, Padi1, Prkch, Padi4, Ctsl, Ctsd

Further genes annotated to more specific terms (13):
Ccdc80, Cit, Cry1, Csnk1g3, Fabp5, Got2, Gtpbp1, Hdhd2, Ly6i, Melk, Mitf, Pdcd11, Rnf216
